abnormal L5 dorsal root ganglion morphology
Mus musculus, Mouse Genome Informatics, Mammalian Phenotype annotations of single-gene genotypes

any structural anomaly of the group of nerve cell bodies located on the dorsal spinal roots within the vertebral column at the level of the fifth lumbar vertebra

Identifier: MP:0001022
Synonyms: abnormal L5 dorsal root ganglia morphology; abnormal L5 DRG morphology; abnormal L5 ganglion morphology; abnormal L5 sympathetic ganglia morphology; abnormal L5 sympathetic ganglion morphology
Parent terms: is a abnormal lumbar dorsal root ganglion morphology
Child terms with annotated genes: L5 dorsal root ganglion hypertrophy (1); small L5 dorsal root ganglion (4)

Genes whose perturbation gives this phenotype (3):
- Galr2 (galanin receptor 2): Galr2<tm1Dgen>/Galr2<tm1Dgen> PMID:16487144
- Gdf15 (growth differentiation factor 15): Gdf15<tm1Kuns>/Gdf15<tm1Kuns> PMID:19864576
- Ngfr (nerve growth factor receptor (TNFR superfamily, member 16)): Ngfr<tm1Gdc>/Ngfr<tm1Gdc> PMID:11559852

Further genes annotated to more specific terms (5):
Dock3, Gal, Ntf3, Ntrk3, Zfp106
